GAS8-AS1
Homo sapiens, Enrichr library lncHUB lncRNA Co-Expression

Set type: genes whose expression correlates most with the named gene across public RNA-seq samples
Resource: https://amp.pharm.mssm.edu/lnchub/

Genes (100):
SCART1, SPG7, STK36, ANKRD61, ZNF621, ZNF276, WDR73, EFHC1, PCSK4, NBPF15, MGRN1, CCDC191, UVSSA, PGGHG, GOLGA6L10, PPIP5K1, C2orf92, PILRB, LENG8, KIF12, SREK1, C11orf42, SLC2A11, ZNF83, GSAP,
SPATA6L, DYNC2I1, KLHL36, EPS8L2, GOLGA6L9, NFAT5, WDR59, TRIM52, OR10AD1, LMNTD2, MSH5, PLXNB1, FAM227A, SUN1, D2HGDH, MAN2C1, FBXL8, CENATAC, TAF1C, ZNF514, LPIN3, AGAP6, CATSPER2, ZNF316, ZCCHC14,
PPP1R26, ZNF236, RNPC3, FCSK, AGAP5, WDR19, MATCAP1, NR2C2, ANKRD11, MT-ND5, TAS2R5, ASB16, TTLL3, PCBD2, IQCE, WDR27, RNF207, MZF1, DBNDD1, MSH5-SAPCD1, TMEM63A, DMTF1, ZMIZ2, APBB3, RBM33,
WDR90, TSSK3, ZNF19, AGAP4, ANKMY1, DRC4, PLEKHA7, SRRM2, NPIPA1, TRIM66, SLC9A8, TUBGCP6, ZNF23, MLH3, TSC1, GOLGA6L4, RGL4, TNRC6A, NUDT13, INTU, L3MBTL1, DCAF8, ZNF789, CDK10, KRTAP5-1
